Set: Liver_CT1_portal fibroblast
Species: Homo sapiens
Database: Harmonizome dataset HuBMAP ASCT+B Augmented with RNA-seq Coexpression
Set type: cell type
Association: gene-cell type associations from curated genetic association studies
Measurement: association by various assays and literature curation

Genes (10):
BGN, CCN2, CDH11, COL11A1, COL1A2, DKK3, NTM, PCDH18, PTN, THY1
